Organism: Rattus norvegicus
Source: Rat Genome Database disease ontology annotations
Evidence codes: ISO sequence orthology

Genes annotated directly (3):
- Ext2 (exostosin glycosyltransferase 2): ISO from ClinVar PMID:10679937
- Ext1 (exostosin glycosyltransferase 1): ISO from ClinVar PMID:25741868
- Ptpn11 (protein tyrosine phosphatase, non-receptor type 11): ISO from CTD PMID:20577567

Further genes annotated to more specific terms (8):
Pde4d Plcb4 Cep290 Lifr Il6st Hspg2 Nfatc2 Pth1r

Disease: Osteochondroma
A cartilage-capped benign tumor that often appears as a stalk on the surface of bone. It is probably a developmental malformation rather than a true neoplasm and is usually found in the metaphysis of the distal femur, proximal tibia, or proximal humerus. Osteochondroma is the most common of benign bone tumors.
Identifier: DOID:9005193
Synonyms: cartilaginous exostosis; Chondrosteoma; Osteocartilaginous Exostosis; osteochondromas
Parent terms: is a osteochondrodysplasia; is a chondroma; is a Bone Tissue Neoplasms
Child terms with annotated genes: Osteochondromatosis (10); JOINT CONTRACTURES, OSTEOCHONDROMAS, AND B-CELL LYMPHOMA (1)
